# KLHL15

Organism: Homo sapiens
Source: Enrichr library BioPlex 2017
Set type: proteins that physically interact with the named protein or belong to its complex
Resource: http://bioplex.hms.harvard.edu/

Genes (30):
- CUL3 (cullin 3)
- MMP2 (matrix metallopeptidase 2)
- RNF34 (ring finger protein 34)
- CAVIN1 (caveolae associated protein 1)
- RPL28 (ribosomal protein L28)
- ELP5 (elongator acetyltransferase complex subunit 5)
- CD72 (CD72 molecule)
- ZNF511 (zinc finger protein 511)
- CDC50B (cell division cycle 50 P4-ATPase accessory subunit B)
- CDC42EP4 (CDC42 effector protein 4)
- TLDC2 (TBC/LysM-associated domain containing 2)
- C2orf68 (chromosome 2 open reading frame 68)
- PABIR1 (PP2A Aalpha (PPP2R1A) and B55A (PPP2R2A) interacting phosphatase regulator 1)
- ELP6 (elongator acetyltransferase complex subunit 6)
- POMC (proopiomelanocortin)
- CACNB1 (calcium voltage-gated channel auxiliary subunit beta 1)
- CSN1S1 (casein alpha s1)
- DMRTB1 (DMRT like family B with proline rich C-terminal 1)
- SAMD7 (sterile alpha motif domain containing 7)
- LIMCH1 (LIM and calponin homology domains 1)
- FAM161B (FAM161 centrosomal protein B)
- WRAP73 (WD repeat containing, antisense to TP73)
- KPTN (kaptin, actin binding protein)
- CER1 (cerberus 1, DAN family BMP antagonist)
- FRMD3 (FERM domain containing 3)
- ACP5 (acid phosphatase 5, tartrate resistant)
- PRRC2B (proline rich coiled-coil 2B)
- TOR1AIP1 (torsin 1A interacting protein 1)
- C10orf88 (chromosome 10 open reading frame 88)
- IDS (iduronate 2-sulfatase)
